Gene set: venous blood vessel development
Species: Homo sapiens
Database: Harmonizome dataset GO Biological Process Annotations 2025
Description: The progression of the venous blood vessel over time from its initial formation to the mature structure. Venous blood vessels carry blood back to the heart after the capillary bed. (Gene Ontology, GO_0060841)
Link: http://amigo.geneontology.org/amigo/term/GO:0060841
Set type: biological process
Association: gene-biological process associations from curated gene annotations
Measurement: association by literature curation

Genes (8):
- ACVR2B (activin A receptor type 2B)
- ACVRL1 (activin A receptor like type 1)
- APLNR (apelin receptor)
- BMPR2 (bone morphogenetic protein receptor type 2)
- CCBE1 (collagen and calcium binding EGF domains 1)
- ENG (endoglin)
- FOXF1 (forkhead box F1)
- PROX1 (prospero homeobox 1)
